Organism: Homo sapiens
Source: Harmonizome dataset HMDB Metabolites of Enzymes
Set type: metabolite
Association: protein-metabolite associations by manual literature curation
Measurement: association by literature curation

Genes (34):
- APOA1 (apolipoprotein A1)
- APOA4 (apolipoprotein A4)
- APOA5 (apolipoprotein A5)
- APOB (apolipoprotein B)
- APOC3 (apolipoprotein C3)
- APOE (apolipoprotein E)
- CD36 (CD36 molecule (CD36 blood group))
- CEL (carboxyl ester lipase)
- CES1 (carboxylesterase 1)
- CETP (cholesteryl ester transfer protein)
- CPT1A (carnitine palmitoyltransferase 1A)
- CPT1B (carnitine palmitoyltransferase 1B)
- CPT2 (carnitine palmitoyltransferase 2)
- DGAT1 (diacylglycerol O-acyltransferase 1)
- DGAT2 (diacylglycerol O-acyltransferase 2)
- LIPA (lipase A, lysosomal acid type)
- LIPC (lipase C, hepatic type)
- LIPE (lipase E, hormone sensitive type)
- LIPF (lipase F, gastric type)
- LIPG (lipase G, endothelial type)
- LPL (lipoprotein lipase)
- MGLL (monoglyceride lipase)
- MOGAT1 (monoacylglycerol O-acyltransferase 1)
- MOGAT2 (monoacylglycerol O-acyltransferase 2)
- MOGAT3 (monoacylglycerol O-acyltransferase 3)
- MTTP (microsomal triglyceride transfer protein)
- P4HB (prolyl 4-hydroxylase subunit beta)
- PLB1 (phospholipase B1)
- PNLIP (pancreatic lipase)
- PNLIPRP1 (pancreatic lipase related protein 1)
- PNLIPRP2 (pancreatic lipase related protein 2 (gene/pseudogene))
- PNPLA3 (patatin like domain 3, 1-acylglycerol-3-phosphate O-acyltransferase)
- PNPLA4 (patatin like domain 4, phospholipase and triacylglycerol lipase)
- SLC27A1 (solute carrier family 27 member 1)

Set: TG(20:0/22:4(7Z,10Z,13Z,16Z)/22:5(7Z,10Z,13Z,16Z,19Z))
Link: http://www.hmdb.ca/metabolites/HMDB46046
